Organism: Rattus norvegicus
Source: Rat Genome Database disease ontology annotations
Evidence codes: ISO sequence orthology

Genes annotated directly (1):
- Acta1 (actin, alpha 1, skeletal muscle): ISO from OMIM; ISO from ClinVar PMID:10508519

Disease: congenital myopathy 2B
A congenital myopathy that is characterized by severe hypotonia with lack of spontaneous movements and respiratory insufficiency, usually leading to death in infancy or early childhood and that has material basis in homozygous or compound heterozygous mutation in the ACTA1 gene on chromosome 1q42.
Identifier: DOID:0081339
Synonyms: autosomal recessive congenital myopathy 2B; CMYO2B; CMYP2B; congenital myopathy 2B, severe infantile, autosomal recessive
Parent terms: is a autosomal recessive disease; is a congenital myopathy
